Gene set: MP_ABNORMAL_FAT_SOLUBLE_VITAMIN_LEVEL
Species: Mus musculus
Database: MSigDB 2026.2.Mm, Mammalian Phenotype Ontology
Description: any anomaly in the concentration of any of the organic substances found in food that are necessary in trace amounts for normal metabolic function and which require the presence of lipids for assimilation in the body
Exact source: MP:0005401

Members (37):
Abca1, Abca4, Abcb4, Adh7, Bco1, Cldn16, Cyp24a1, Cyp27a1, Cyp2r1, Cyp7a1, Dgat1, Dhrs3, Fgf23, Galnt3, Gc, Kl, Lrat, Phex, Pitpna, Pltp, Rbp1, Rbp2, Rbp4, Rbp7, Rdh1,
Rho, Sik3, Slc34a1, Slc34a2, Slc34a3, Snx10, Stra6, Tcirg1, Trpv5, Ttpa, Ttr, Vdr
